THOC2
Homo sapiens, Enrichr library huMAP

Set type: proteins that physically interact with the named protein or belong to its complex
Resource: http://proteincomplexes.org/

Genes (16):
- ACIN1 (apoptotic chromatin condensation inducer 1)
- C19orf47 (chromosome 19 open reading frame 47)
- CDC73 (cell division cycle 73)
- DDX17 (DEAD-box helicase 17)
- DDX39A (DExD-box helicase 39A)
- PRPF40A (pre-mRNA processing factor 40A)
- PRPF8 (pre-mRNA processing factor 8)
- RBM39 (RNA binding motif protein 39)
- SF3A1 (splicing factor 3a subunit 1)
- SF3A3 (splicing factor 3a subunit 3)
- SRRM2 (serine/arginine repetitive matrix 2)
- SRSF6 (serine and arginine rich splicing factor 6)
- SRSF7 (serine and arginine rich splicing factor 7)
- THOC5 (THO complex subunit 5)
- THOC6 (THO complex subunit 6)
- THOC7 (THO complex subunit 7)
